GO term: sarcomere
Species: Sus scrofa
Database: Gene Ontology annotations
Description: The repeating unit of a myofibril in a muscle cell, composed of an array of overlapping thick and thin filaments between two adjacent Z discs.
Identifier: GO:0030017
Parent terms: is a cellular anatomical structure; part of myofibril
Child terms with annotated genes: striated muscle myosin thick filament (2); striated muscle thin filament (17); A band (27); I band (90)
Aspect: cellular component
Evidence codes: IBA biological aspect of ancestor; IEA electronic annotation; ISS sequence or structural similarity

Genes annotated directly (5):
- LRRC10 (leucine rich repeat containing 10): is active in, IBA | located in, IEA
- ABRA (actin binding Rho activating protein): is active in, IBA | located in, IEA
- A0A5G2R996: is active in, IBA
- SYNE2 (spectrin repeat containing nuclear envelope protein 2): is active in, IBA
- MYH7 (myosin heavy chain 7): located in, ISS; IEA

Genes annotated directly: located in, IEA (24):
- ARHGEF25 (Rho guanine nucleotide exchange factor 25)
- ACTC1 (actin alpha cardiac muscle 1)
- ACTN3 (actinin alpha 3)
- PYROXD1 (pyridine nucleotide-disulphide oxidoreductase domain 1)
- TMOD1 (tropomodulin 1)
- MMP2 (matrix metallopeptidase 2)
- DCTN4 (dynactin subunit 4)
- A0A5G2QZ41
- LMOD1 (leiomodin 1)
- SQSTM1 (sequestosome 1)
- ILK (integrin linked kinase)
- ARF1 (ADP ribosylation factor 1)
- LMAN1 (lectin, mannose binding 1)
- CAPZB (capping actin protein of muscle Z-line subunit beta)
- MTMR12 (myotubularin related protein 12)
- MYOM1 (myomesin 1)
- TCAP (titin-cap)
- ADPRHL1 (ADP-ribosylhydrolase like 1)
- CAVIN4 (caveolae associated protein 4)
- LMOD2 (leiomodin 2)
- MTM1 (myotubularin 1)
- MYBPC3 (myosin binding protein C3)
- MYBPHL (myosin binding protein H like)
- TNNI3 (troponin I3, cardiac type)

Further genes annotated to more specific terms (114):
- SMN1 (survival of motor neuron 1, telomeric)
- CFL2 (cofilin 2)
- NEBL (nebulette)
- MYOZ2 (myozenin 2)
- SPTAN1 (spectrin alpha, non-erythrocytic 1)
- SYNPO2L (synaptopodin 2 like)
- SMPX (small muscle protein X-linked)
- MYO18B (myosin XVIIIB)
- FBXO32 (F-box protein 32)
- ACTN1 (actinin alpha 1)
- MYL4 (myosin light chain 4)
- ACTN4 (actinin alpha 4)
- TMOD4 (tropomodulin 4)
- ACTN2 (actinin alpha 2)
- KCNN1 (potassium calcium-activated channel subfamily N member 1)
- KY (kyphoscoliosis peptidase)
- DNAJB4 (DnaJ heat shock protein family (Hsp40) member B4)
- DES (desmin)
- FRMD4B (FERM domain containing 4B)
- PDLIM2 (PDZ and LIM domain 2)
- PDLIM5 (PDZ and LIM domain 5)
- CACNA1S (calcium voltage-gated channel subunit alpha1 S)
- TNNI2 (troponin I2, fast skeletal type)
- KLHL41 (kelch like family member 41)
- MYOZ3 (myozenin 3)
- NEXN (nexilin F-actin binding protein)
- KCNN3 (potassium calcium-activated channel subfamily N member 3)
- CSRP2 (cysteine and glycine rich protein 2)
- MYOM2 (myomesin 2)
- CAPN3 (calpain 3)
- SYNC (syncoilin, intermediate filament protein)
- KLHL40 (kelch like family member 40)
- ITGB1BP2 (integrin subunit beta 1 binding protein 2)
- NBR1 (NBR1 autophagy cargo receptor)
- GGPS1 (geranylgeranyl diphosphate synthase 1)
- TNNT1 (troponin T1, slow skeletal type)
- CASQ2 (calsequestrin 2)
- KRT19 (keratin 19)
- RYR3 (ryanodine receptor 3)
- PARVB (parvin beta)
- MYOZ1 (myozenin 1)
- JPH1 (junctophilin 1)
- TMOD3 (tropomodulin 3)
- MYBPC2 (myosin binding protein C2)
- SRI (sorcin)
- PDLIM4 (PDZ and LIM domain 4)
- CASQ1 (calsequestrin 1)
- LDB3 (LIM domain binding 3)
- PGM5 (phosphoglucomutase 5)
- TRIM54 (tripartite motif containing 54)
- MYOT (myotilin)
- IGFN1 (immunoglobulin like and fibronectin type III domain containing 1)
- LRRC39 (leucine rich repeat containing 39)
- MYOM3 (myomesin 3)
- TNNT3 (troponin T3, fast skeletal type)
- TNNI1 (troponin I1, slow skeletal type)
- TMOD2 (tropomodulin 2)
- PPP1R12A (protein phosphatase 1 regulatory subunit 12A)
- BMP10 (bone morphogenetic protein 10)
- TNNC1 (troponin C1, slow skeletal and cardiac type)
- ANKRD2 (ankyrin repeat domain 2)
- MYPN (myopalladin)
- NEB (nebulin)
- TUFT1 (tuftelin 1)
- PPP3CB (protein phosphatase 3 catalytic subunit beta)
- FKBP1B (FKBP prolyl isomerase 1B)
- AKAP4 (A-kinase anchoring protein 4)
- CSRP1 (cysteine and glycine rich protein 1)
- PALLD (palladin, cytoskeletal associated protein)
- TRIM32 (tripartite motif containing 32)
- SCN3B (sodium voltage-gated channel beta subunit 3)
- SYNPO2 (synaptopodin 2)
- TRIM63 (tripartite motif containing 63)
- TNNC2 (troponin C2, fast skeletal type)
- STUB1 (STIP1 homology and U-box containing protein 1)
- HRC (histidine rich calcium binding protein)
- OBSCN (obscurin, cytoskeletal calmodulin and titin-interacting RhoGEF)
- SPTBN1 (spectrin beta, non-erythrocytic 1)
- MYL3 (myosin light chain 3)
- PDLIM1 (PDZ and LIM domain 1)
- POLR2M (RNA polymerase II subunit M)
- NRAP (nebulin related anchoring protein)
- HSPB1 (heat shock protein family B (small) member 1)
- DST (dystonin)
- PDLIM7 (PDZ and LIM domain 7)
- MYH2 (myosin, heavy chain 2, skeletal muscle, adult)
- PDLIM3 (PDZ and LIM domain 3)
- KRT8 (keratin 8)
- MYZAP (myocardial zonula adherens protein)
- TNNT2 (troponin T2, cardiac type)
- C10orf71
- CMYA5 (cardiomyopathy associated 5)
- ANKRD23 (ankyrin repeat domain 23)
- UNC45B (unc-45 myosin chaperone B)
- ATP2B4 (ATPase plasma membrane Ca2+ transporting 4)
- PARVA (parvin alpha)
- MYBPC1 (myosin binding protein C1)
- MYBPH (myosin binding protein H)
- XIRP2 (xin actin binding repeat containing 2)
- FBXL22 (F-box and leucine rich repeat protein 22)
- FBP2 (fructose-bisphosphatase 2)
- KCNN2 (potassium calcium-activated channel subfamily N member 2)
- CTNNB1 (catenin beta 1)
- PVALEF (parvalbumin like EF-hand containing)
- BAG3 (BAG cochaperone 3)
- CSRP3 (cysteine and glycine rich protein 3)
- MYH1 (myosin, heavy chain 1, skeletal muscle, adult)
- RYR2 (ryanodine receptor 2)
- FRG1 (FSHD region gene 1)
- JUP (junction plakoglobin)
- RYR1 (ryanodine receptor 1)
- ACTA1 (actin alpha 1, skeletal muscle)
- KAT2B (lysine acetyltransferase 2B)
- PPP2R5A (protein phosphatase 2 regulatory subunit B'alpha)
